Organism: Caenorhabditis elegans
Source: WormBase phenotype annotations

Genes whose perturbation gives this phenotype (1):
- mom-4 (Mitogen-activated protein kinase kinase kinase mom-4): (allele) WBPaper00003574

Phenotype: extra pharyngeal muscle cells
Animals contain an excess number of pharyngeal muscle cells compared to control. In C. elegans, pharyngeal cells are derived from MS-blastomere. The overproduction of pharyngeal tissues is a result of other blastomeres adopting an MS-like fate.
Identifier: WBPhenotype:0002214
Parent terms: is a excess pharyngeal cells
